Organism: Candida parapsilosis CDC317
Source: Gene Ontology annotations
Aspect: biological process
Evidence codes: IEA electronic annotation

Genes annotated directly: acts upstream of or within, IEA (17):
- SSH1 (Ssh1p)
- CPAR2_804500 (uncharacterized protein)
- VPS17 (retromer subunit)
- GDI1 (Gdi1p)
- APL5 (Apl5p)
- CPAR2_800980
- SEC62 (Sec63 complex subunit)
- CPAR2_808530 (translocon subunit)
- SEC61 (translocon subunit)
- CPAR2_208730 (uncharacterized protein)
- APL2 (Apl2p)
- VPS35 (retromer subunit)
- VPS23 (ubiquitin-binding ESCRT-I subunit protein)
- APS3 (Aps3p)
- IST1 (Ist1p)
- CPAR2_203120 (uncharacterized protein)
- CPAR2_700320 (uncharacterized protein)

Further genes annotated to more specific terms (73):
- VPS36 (ESCRT-II subunit protein)
- CPAR2_106230 (karyopherin beta)
- APL4 (Apl4p)
- PGA63 (Pga63p)
- NMD5 (Nmd5p)
- CPAR2_105900 (t-SNARE syntaxin)
- RSP5 (NEDD4 family E3 ubiquitin-protein ligase)
- CPAR2_302920 (uncharacterized protein)
- CPAR2_201100 (uncharacterized protein)
- CPAR2_208280 (importin-alpha export receptor)
- APM1 (Apm1p)
- VPS27 (ESCRT-0 subunit protein)
- CPAR2_503180 (coatomer subunit alpha)
- SEC27 (coatomer subunit beta')
- MTR10 (Mtr10p)
- CPAR2_400430 (clathrin light chain)
- PEP12 (SNAP receptor)
- APE2 (metallo-aminopeptidase)
- VPS16 (tethering complex subunit)
- CPAR2_202380 (uncharacterized protein)
- SNF7 (ESCRT-III subunit protein)
- TOM20 (Tom20p)
- CPAR2_211540 (uncharacterized protein)
- CPAR2_107390 (uncharacterized protein)
- HSE1 (ESCRT-0 subunit protein)
- VPS28 (ESCRT-I subunit protein)
- MYO2 (myosin 2)
- CPAR2_805310 (uncharacterized protein)
- CPAR2_501200 (sorting nexin 1)
- CPAR2_802900 (uncharacterized protein)
- GGA2 (phosphatidylinositol 4-phosphate-binding protein)
- CPAR2_702120 (uncharacterized protein)
- CPAR2_402850 (uncharacterized protein)
- CPAR2_603580 (uncharacterized protein)
- SEC15 (Rab GTPase-binding exocyst subunit)
- CPAR2_100630 (ESCRT-II subunit protein)
- SEC21 (coatomer subunit gamma)
- KIP2 (Kip2p)
- VPS2 (ESCRT-III subunit protein)
- CHC1 (clathrin heavy chain)
- PEP8 (retromer subunit)
- USO1 (Uso1p)
- CPAR2_302670 (karyopherin alpha)
- SEC23 (GTPase-activating protein)
- RGD1 (Rgd1p)
- CPAR2_210900 (uncharacterized protein)
- PEX7 (Pex7p)
- VPS20 (ESCRT-III subunit protein)
- SSO2 (syntaxin)
- APM4 (Apm4p)
- CPAR2_212290 (uncharacterized protein)
- SAR1 (Arf family GTPase)
- CPAR2_400550 (clathrin light chain)
- BUD7 (exomer complex subunit)
- SEC26 (coatomer subunit beta)
- SEC24 (COPII subunit)
- CPAR2_403530 (uncharacterized protein)
- GEA2 (Arf family guanine nucleotide exchange factor)
- CPAR2_109700 (retromer subunit)
- VPS4 (AAA family ATPase)
- VTI1 (v-SNARE protein)
- VPS24 (ESCRT-III subunit protein)
- CPAR2_303960 (E2 ubiquitin-conjugating protein)
- CPAR2_803070 (Arf family guanine nucleotide exchange factor)
- SEC34
- ENT3 (Ent3p)
- TLG2 (Tlg2p)
- VPS22 (ESCRT-II subunit protein)
- VPS41 (Vps41p)
- CRM1 (exportin)
- LKH1 (bifunctional aminopeptidase/epoxide hydrolase)
- SRP101 (Signal recognition particle receptor subunit alpha)
- TOM22 (Tom22p)

GO term: protein transport
The directed movement of proteins into, out of or within a cell, or between cells, by means of some agent such as a transporter or pore.
Identifier: GO:0015031
Parent terms: is a transport; is a intracellular protein localization; is a establishment of protein localization
Child terms with annotated genes: intracellular protein transport (78); Golgi to plasma membrane protein transport (3); protein transmembrane transport (1); microtubule-based protein transport (2); protein transport to mating projection actin fusion focus (1)
